Disease: Wolfram syndrome 2
Species: Danio rerio
Database: Alliance of Genome Resources disease annotations
Description: An autosomal recessive neurodegenerative disorder characterized by diabetes mellitus, high frequency sensorineural hearing loss, optic atrophy or neuropathy, and defective platelet aggregation resulting in peptic ulcer bleeding. It has material basis in autosomal recessive inheritance of homozygous or compound heterozygous mutation in the CISD2 gene on chromosome 4q24.
Identifier: DOID:0110630
Synonyms: CISD2-RELATED CONDITION; WFS2
Parent terms: is a autosomal recessive disease; is a sensorineural hearing loss; is a Wolfram syndrome; is a mitochondrial metabolism disease; is a Premature Aging
Evidence codes: IEA electronic annotation

Associated genes (1):
- cisd2 (CDGSH iron sulfur domain 2): implicated via orthology, IEA based on CISD2 (Hsa)
